Organism: Mus musculus
Source: miEAA, GO Annotations indirect mature

microRNAs (5):
mmu-miR-5114, mmu-miR-694, mmu-miR-490-3p, mmu-miR-875-3p, mmu-miR-205-5p

microRNA set: multivesicular body, internal vesicle (GO:0097487)
